Organism: Homo sapiens
Source: CellMarker 2.0
Tissue: Lymph
Condition: Lymphoma

Marker genes (1):
- PRDM1 (PR/SET domain 1): review (PMID 33732232)

Cell type: Antibody-secreting cell, Lymph, Lymphoma
Cell Ontology: CL:0000946
Papers: Lymphoma Heterogeneity Unraveled by Single-Cell Transcriptomics. Frontiers in immunology 2021 (PMID 33732232)
